peroxisome biogenesis disorder 10B
Mus musculus, Alliance of Genome Resources disease annotations

A peroxisomal biogenesis disorder that is characterized by the overlapping phenotypes of neonatal adrenoleukodystrophy and infantile Refsum disease and that has material basis in compound heterozygous mutation in the PEX3 gene on chromosome 6q24.

Identifier: DOID:0081440
Synonyms: PBD10B
Parent terms: is a autosomal recessive disease; is a peroxisomal biogenesis disorder
Evidence codes: IEA electronic annotation

Associated genes (1):
- Pex3 (peroxisomal biogenesis factor 3): implicated via orthology, IEA based on PEX3 (Hsa)
